Organism: Homo sapiens
Source: Alliance of Genome Resources disease annotations
Evidence codes: IEA electronic annotation

Associated genes (1):
- YARS1 (tyrosyl-tRNA synthetase 1): implicated via orthology, IEA based on TYS1 (Sce)

Disease: multisystem proteinopathy
A motor neuron disease that has material basis in some inheritance and affects muscle, bone, and the nervous system.
Identifier: DOID:070355
Parent terms: is a motor neuron disease
